Organism: Homo sapiens
Source: Probes & Drugs

Targets (11):
- PTGER2 (prostaglandin E receptor 2): agonist; biochemical pActivity 5.24
- PTGIR (prostaglandin I2 receptor): agonist; biochemical pActivity 7.7; cellular pActivity 7.66
- NR1I2 (nuclear receptor subfamily 1 group I member 2): biochemical pActivity 4.98
- PTGDR (prostaglandin D2 receptor): cellular pActivity 6.81
- AGTR1 (angiotensin II receptor type 1): biochemical pActivity 4.77
- DRD1 (dopamine receptor D1): cellular pActivity 5.14
- AR (androgen receptor): biochemical pActivity 4.72
- PDE4D (phosphodiesterase 4D): biochemical pActivity 4.84
- PTGER4 (prostaglandin E receptor 4): agonist; biochemical pActivity 5.31
- TBXA2R (thromboxane A2 receptor): biochemical pActivity 4.55
- ADORA3 (adenosine A3 receptor): biochemical pActivity 5.0

Compound: SELEXIPAG
